EN1
Homo sapiens, Harmonizome dataset JASPAR Predicted Human Transcription Factor Targets 2025

engrailed homeobox 1. Homeobox-containing genes are thought to have a role in controlling development. In Drosophila, the 'engrailed' (en) gene plays an important role during development in segmentation, where it is required for the formation of posterior compartments. Different mutations in the mouse homologs, En1 and En2, produced different developmental defects that frequently are lethal. The human engrailed homologs 1 and 2 encode homeodomain-containing proteins and have been implicated in the control of pattern formation during development of the central nervous system. [provided by RefSeq, Jul 2008] (NCBI Entrez Gene Database, 2019)

Link: https://ncbi.nlm.nih.gov/gene/2019
Set type: transcription factor
Association: target gene-transcription factor associations predicted using known transcription factor binding site motifs
Measurement: association by computational motif search

Genes (2500):
AKAP17A, H4C15, H3C7, CST8, MSR1, OPN1MW3, PRR23D2, OR8H2, SLC38A1, ZRANB1, DLC1, GYPE, ITGA10, PP2D1, TAAR8, TUSC3, CD163, CD200R1, GPR21, YY2, HTR3E, OR4K17, EVI5, OR4C6, SLC5A12,
OR9K2, BUB1B-PAK6, SLC13A1, FCRLB, POSTN, MMP12, OR8H3, CREB5, ABCA10, OR6C6, PCDHB14, PCDHGA9, OMD, OR8G1, CLRN3, PFDN4, TMEM212, API5, ZFAND2B, OR2L5, GMNC, OR8U1, MEF2C, TSPAN19, LRRIQ1,
FABP9, DUSP28, PSMA7, KLB, PTPRQ, LURAP1L, OR5T3, FABP2, OR52N4, PRPSAP2, OR5D16, TRIM49D2, OR2G6, CTR9, CFI, TMPRSS11B, SNX2, ARTN, CCDC172, ZNF620, RGS18, ZNF619, ASMT, IBSP, NLRP4,
SPMIP7, LRRC37A3, UBE2E3, DOT1L, COPS2, PDK4, ETFRF1, SLC25A46, UBA3, OR4K14, ZNF117, ERV3-1, IGSF5, TRIP4, PCLAF, MRPL48, DDI2, KIF2B, RBM33-DT, PDE8B, RGS1, IFNE, TAX1BP1, KIAA0408, ADH7,
EIF4EBP2, RNASE9, DNM3, OR7C2, CLDN12, OR4L1, ASB4, OR5L2, ASB14, SMARCAD1, SLCO1B3, SPTA1, OR4K2, CYLC2, GPRC6A, OR2M3, IQCJ, PLN, EPYC, WFDC11, PCDHA6, OR8J3, AFF1, HEPACAM2, GNAO1,
CRB1, OR6C3, GPHRA, DCAF8L2, OR4S2, ZC3HAV1, FASLG, PRR27, CSN1S1, DEFB112, OR2L2, HEPH, IL5, PTHLH, OR5D18, TMEM209, RNLS, TMED7-TICAM2, KLRC2, VWA2, AICDA, OR5AL1, SUCNR1, DYDC2, PCYOX1,
MARCHF2, FUT5, TM4SF20, H2BC4, TRIM48, TMEM17, OR4Q3, SPATA7, PCDHA3, ODAM, AKR1C1, OR2A25, KLRF1, TENT2, AGFG2, GPR141, FGF12, DNAI7, FAABTP, ASB11, ENTHD1, TRAFD1, OR52A1, CYP7A1, OR4N2,
RFPL4AL1, RFPL4A, PMF1-BGLAP, NIPSNAP3A, LIPI, GOLGA8N, SPRYD4, ETNK1, OR10K1, NDEL1, CPA5, FNDC7, HECA, TRIM64, KLHL41, OR10AG1, OR2L13, TAS2R10, CUBN, PITRM1, TSPAN6, SPATA9, LRRC69, LRRC70, TMPRSS11F,
ICE1, SCYL2, MIPEP, GSTA5, SULT1E1, GFRA1, CAPN7, FYCO1, COL14A1, IGSF6, OR2L3, GLRX2, FUNDC2, ADAM20, XPOT, DSCAM, PMEL, IMMP1L, PM20D2, RRH, GLMN, SLCO1B1, OR4K5, PGC, COBLL1,
SOSTDC1, PSKH2, S1PR1, IL9, TFEC, OR13G1, PLCL2, WDR41, SCN3A, TMEM156, PM20D1, CRYGS, HTR3B, OR5M3, STRIT1, TECTB, OR5K3, CMC2, OR10G8, OR4Q2, SPDYE8, GALNTL6, LHX8, COL28A1, CDC42SE2,
CXCL8, RXFP2, PCDHB12, MLPH, MALRD1, NOX3, DCBLD1, CSNK2A2IP, FIBIN, RAP1B, DTNA, NECTIN3, SLC18A1, CCDC7, KRTAP21-2, OR2T12, OR13A1, PIK3C2G, OR10G4, DEFB105A, DYNC2H1, CEPT1, TMPRSS11A, SNX24, ABCA9,
CYLC1, DMAC1, SCHIP1, ZNF784, SPATA6L, MYRFL, OR1L4, PCDHGA10, SUPT20HL1, PXDNL, ROS1, PCDHA11, CTSV, ZNF417, OR5AS1, DTD1, RBM14-RBM4, TRAK2, SHOC2, DGKB, ARHGEF18, EPC1, DACT1, GYPB, MOCS2,
PRAMEF26, NYAP2, TLR1, TLR6, MRPS30, PRDM9, TMEM39B, GNAT3, OR6F1, CTLA4, EBAG9, CCNB1IP1, OR5P3, OR4C11, SNCAIP, RIC8B, HSFY1, ZBTB33, CWC27, SCML4, TARP, IDS, BPNT1, OR5T2, SLC15A5,
ZMPSTE24, ELMOD1, HYAL4, CPNE2, TRAPPC3L, WDR76, MFAP1, RRAGB, ABCB1, CCDC152, GMNN, GABRA1, KRT24, DTHD1, OR10K2, ANKUB1, ZBBX, OCLN, CATSPERB, UBN2, SRI, CHGA, OR1Q1, DDX60L, ZNF681,
GNL3, DLX1, IL15, TRPM8, GPA33, GRIA1, DUXB, GJA8, SLC9A4, NPVF, FMO4, DEFB130A, FAM240A, SSU72L6, LRRN3, GJE1, MSRB3, CR2, CNTNAP2, CD200R1L, CRYAB, VPS72, L3MBTL1, PCDHA10, ZNF536,
PRKG2, ALG13, CEACAM21, ARHGEF26, CXXC4, MYH15, ZNF585A, TRPC1, ACY1, PCDHGA7, HESX1, DEFB114, OR5I1, CENPF, GYS2, OR8I2, EYS, CCNG1, LEKR1, MYPN, SPRY1, DEFB119, NME9, CTAGE8, LRRC19,
UGT3A1, AGR3, HTR4, ANGPTL3, OR5AR1, OR10A3, KRTAP22-2, CSGALNACT2, RSPH4A, SELENOI, IL36RN, VLDLR, NAPG, PSMC2, COL5A2, TOX4, STX19, DLGAP5, EHHADH, AGXT, EVI2B, EMB, TSLIG3B, COPS3, MAB21L2,
GABRG1, OR8K1, SUCO, CENPW, DPYD, CORT, CABLES1, OR11H7, ALG10B, OPN3, ZNF444, FAM240B, OR4M2B, OR2M2, ABCB5, RNF125, PCDHGB7, CLCA4, BCAS4, CLEC2D, DSPP, OR4P4, OR10A7, TNKS, CFHR3,
PCDHB15, NUBP2, OOSP1, OSTN, IGSF23, SMIM30, OR5T1, MANBAL, A1CF, SLC26A3, ELP4, KLHL15, PTPN22, POLR3B, CYSLTR1, DAPK1, APOH, PLGLB1, SLITRK6, TUBD1, ANKRD30B, LCOR, OR1A2, PPP1R9B, KLRK1,
TMPRSS11E, ITFG1, LACTB2, ANO5, RADX, H2AC11, SLC35F4, XIRP2, EBLN2, OR2T10, OR8H1, OR51F1, CD83, ADAM28, SPINT4, FAM110A, PPARG, OR4N5, OR8D1, CCR2, OR6C68, MGAT4C, OR56B2, OR52J3, FKTN,
ASB15, ZNF596, OR10Z1, CEP290, PTPRC, SOCS4, SPRR2E, YAP1, RTL8C, SLCO1B3-SLCO1B7, SCPPPQ1, ATXN7L3B, OR4C45, SBDS, MANEA, DIRAS3, OR6C65, NXPE1, ANXA10, ZNF728, DEFB126, SLC16A7, OR2A14, IQCF1, CPA4,
CCR8, CPAMD8, CEP128, BMX, CARD8, KCTD4, B3GNT5, GLRA2, CTNNB1, CSTL1, FPR1, B3GLCT, OPRPN, CPHXL, TRIM51, DPH2, NACA, GAR1, TRIM24, SULT1C4, CSTF3, NLRP11, PRAMEF6, SPINK13, OR1L8,
GPR52, SACK1B, SERTAD4, UTP20, LRIT3, ARHGEF33, VN1R5, PCNX4, ZNF595, TEKT3, PCDHGA5, OR5D14, KRTAP19-8, ACBD7, ELMOD2, TSHR, CASP8, CARD18, AGTR2, LIX1, AP1AR, EIF2S3B, SAMSN1, OTP, PLCL1,
PROSER2, OR56B4, ABCA6, TCEAL4, NUDT15, SPINK6, FFAR2, ZNF280A, VN1R1, ARL14EP, CLVS2, PCDHA9, AASDHPPT, ZPBP, GPC6, EFCAB5, SPIRE2, MORC1, FAM47B, PAFAH1B1, MSANTD3-TMEFF1, SPNS1, PNKD, OR5K4, BBS12,
AMY2B, GLIPR1L1, VDAC3, YJU2B, OR4F15, EPB41L1, OR6C74, OR6C76, ZNG1B, BRIP1, DNAJC12, OR5J2, MARS2, ANTXR2, PSKH1, CLDN34, OR4C16, NTMT2, PNLIP, TTC12, SNX31, TARS2, NSUN7, ZNF486, SENP8,
SCG2, ZNF90, RNF212B, SPTAN1, IGIP, CDRT4, MROH9, RASGRP3, SLC22A9, SLC23A1, OAS1, COG3, COPS5, MSANTD3, CACNG8, OR4F17, RIPOR1, C6orf89, OR6Y1, ZMAT4, FAM47E-STBD1, TMEM225B, HLA-DQB2, ZNF519, SALL4,
RASSF6, OR8S1, TBL1X, MTR, NKAPD1, INVS, MAGOHB, TVP23C-CDRT4, ITGAV, STARD3NL, OR14J1, NDNF, MPV17L, TRIM22, FRMPD4, VANGL2, GOLGA1, PEX7, CLEC17A, TRPA1, GOLGA8T, GOLGA8H, GOLGA8J, MS4A1, OR5L1,
NDUFA8, NBPF19, CDKL4, FKBP14, ACSS3, HLA-DMB, TRIM6-TRIM34, DEFB107B, CERKL, HDAC1, OR1B1, BPIFC, MACC1, CDC73, ERMP1, HMSD, DMAP1, SNRPN, OR5H6, IDO2, GZMH, OPN5, AP5M1, TMEM126A, MYH1,
MYH4, EIF4H, BRD3OS, SUGCT, FAM204A, DCD, NFATC4, PCDHGA3, ERMN, DEFB110, AGBL5, GRWD1, HTN3, STRADB, RNASEL, NUDCD1, ZNF664, TMEM176B, COL4A6, COL4A5, TAS2R9, KRTAP2-2, PSMB1, HFE, DCN,
PAGE5, EED, PFKM, RBMXL2, OR9Q2, ZNF670, ZFP69, ZNF292, SAYSD1, THEMIS, RNF133, CMTR1, TM4SF4, UGT1A5, FCGR1A, BCAP29, OR2J1, BAZ1A, MRPL58, TRIM51G, SRD5A3, LGALS9C, INSL5, PAG1, ANKRD44,
SLC16A9, CD1E, DYRK1A, LRRTM3, RB1CC1, IL38, SLC2A2, KCTD6, NUDT19, CYTIP, ZCCHC8, OR6N1, TDRKH, CHURC1-FNTB, RTTN, FCER1A, MGA, RRM2, SMR3A, KRT222, SPATA31E1, THADA, PALMD, MPZL3, ACSM4,
FLG2, BCAS2, IL34, EI24, CD101, SMTN, OTOL1, SGCG, FAM216A, MRO, MAGED2, SERF1A, SERF1B, GIMAP2, HECTD2, ADAD1, ASPN, FOLR2, OR4K1, BLK, GLYAT, TPBG, CD163L1, FGL1, TRIM13,
TRPS1, KLRC1, CCDC116, FIGN, ATP12A, SIN3A, CXCL11, DMXL1, CASP10, NPIPB11, PBRM1, OR2D3, POU2F1, TOR1AIP1, VSIG2, MRNIP, ASDURF, DEFB130B, SPATA13, ILDR2, TDRD15, ATP6V0A1, ZNF677, MAEL, SLITRK1,
THEM4, IFNG, CTIF, FBN2, GTPBP1, ARHGAP11B, PDE7B, SLC35G1, FAM24A, CFHR4, CLEC3B, BEST3, MS4A3, PAPOLG, HRNR, H4C7, GSTA1, GSTA2, PAMR1, MC2R, LDHD, GRAMD2B, SORBS3, SLC25A38, ZIM3,
PDHX, PRKDC, OXSM, ZNF789, CCDC54, TYRO3, SEC11C, UFM1, ZNF212, FUT9, ZNF737, SLC38A11, PCDHGA12, CNDP2, TDO2, OR2B11, THSD1, SGK3, PBOV1, HNRNPA1L2, FETUB, OR6M1, OSBPL9, OR5K2, PDCD2L,
ENAM, RBBP6, COL4A2, IL12RB2, CCDC81, OR6C2, SLAMF7, SLC11A2, CTNNBL1, TNPO1, CFC1, GCG, PROC, VDAC2, ANO3, PKD2L2, TMLHE, MYH8, A4GNT, YPEL2, C3AR1, HAO1, PHF24, FLACC1, WASH8P,
SIDT1, DMRTB1, CTSS, RPTN, SMIM19, RIPPLY2, DCTN6, VWA8, MAT2B, TCEANC, ALAS2, APPL1, PUS3, AGPAT4, CEP41, RNASE3, RNASE2, SNTG1, TMC1, CRY2, ARSF, DRAM2, PCDHB3, TIPARP, MEP1A,
SLC22A10, OR4N4, PRRG4, OR4F6, PRKCH, ZCCHC13, UTS2, OR52E1, SLC48A1, USP43, TMPRSS3, OR2T8, GORAB, SLF1, OR4N4C, STS, SEC23B, IL31RA, MRPL9, DEPTOR, KIFAP3, IGBP1, KRTAP19-4, ATP6V0A4, BPIFA1,
KCNJ13, RERGL, MAVS, SETD1B, KRTAP4-4, SLC22A7, ITIH2, TAS2R13, TRPC6, OR10C1, DDIAS, OR5M1, TCP11X2, OR8B12, NBPF4, CHRFAM7A, SZT2, PPIP5K2, MED8, HIGD1B, ZNF518A, OR2B2, GIN1, TLR8, PCBP2,
MAGEB17, PPP1R36, CXCL13, CFH, FBXO16, CDADC1, HLA-A, HMBS, FANCG, PLEKHF2, TRAPPC8, EPGN, IL13, ATAD1, RNASE12, SLC7A9, PRAMEF11, CTAGE15, ZNF546, ZBTB35, KCNK2, PCED1B, MRPL47, SLC40A1, CLK4,
MGST1, DEFB113, TSACC, PIN4, LIMK1, SCAP, CHD7, MPZ, OR51L1, CA13, HAUS6, FANCD2, XKR9, LMO7, PPP1R10, NCF1, PCDHB4, OR4K15, ADAM32, OR52H1, UPK3B, LDHA, GJA9, FAR1, OR11A1,
TEK, ZNF687, ARL14EPL, HTR3A, IMPG2, ZNF608, GPR32, DPY19L4, HAO2, NBDY, MRE11, GARS1, PHOX2B, ZNF112, PDK2, GOLGA8B, OR2T33, WIF1, KDM2B, PCDHGA1, IL20RB, CMC4, FAM174B, TAF2, KMO,
GEMIN2, KCTD3, TNMD, ZNF93, EYA4, PCDHGA11, SDC2, JCHAIN, CCDC38, TNIP3, GABRA2, MEF2B, DET1, IL17RD, CRISP3, TNFSF15, YOD1, PPARD, RFK, BTN3A2, OR6C70, LDHB, MICAL1, ACOT1, PCDHA4,
CCR6, OR51B2, SP140, UBLCP1, SLC9A9, SEMA3A, OR2L8, RFXANK, CCDC66, TRIM39, GBP2, CEP162, CD2AP, SLC7A13, MTRES1, PLAAT2, BORCS8-MEF2B, VPS13A, IQCJ-SCHIP1, INPP4A, SERPINI2, OR4K13, UGT2B10, NOX1, TRDMT1,
SMC4, MYL1, GLIS3, VPS26A, OR13C5, NME4, ANKEF1, LRRD1, MYH10, BICRAL, AGAP4, RNF128, DDHD2, ANKFN1, NXNL2, LMNB1, CLPSL2, APOL3, LRRC31, ZFP30, KRTAP4-2, HFM1, FAM110B, CRIPT, RGPD1,
OR2J3, TMEM191B, TGIF2LX, PTX3, MAGEB16, PPP3R1, SUCLA2, GRXCR1, SPDYE18, CLDN10, IARS1, PYDC5, VEGFD, SLC25A31, OR4D1, POC5, GPR149, PLA1A, CUZD1, PCDHGA6, HSD17B3, TFAM, BNIP3L, WFDC13, ZNF766,
NMS, RASSF8, ZNF43, NPM1, USP20, CUL4B, MIER3, GTF2IRD2B, PLAUR, MECP2, CCDC18, TRIM60, RSPH14, GDF5, OTOR, KDM1A, SPATA18, EPHA3, FGB, ABHD5, LPL, ZNF614, BAAT, PIBF1, ZNF14,
FAM153A, RUNX2, ST3GAL6, DNAL1, EDARADD, TIA1, FDXACB1, NTS, GASK1B, TEX46, F13B, TUBAL3, CFAP91, OR2K2, MKRN2OS, EXOSC10, CDPF1, NUP155, FUZ, GLT6D1, RPP14, ZNF66, KCNH7, LYZL1, PIAS2,
LPA, TPH2, PBDC1, PPP1R7, TSFM, MOGAT1, PPP2R3B, TMEM71, RPUSD3, SPRR1A, MITD1, OR2W3, VAMP7, FABP4, HADHB, RUNDC3B, SERPINE3, SLC35G6, RPL11, MYH14, MRPL30, RDH8, COL3A1, RBL2, PRRC2A,
ST6GALNAC5, FZR1, HTD2, PALS2, GALNTL5, NEIL1, LRRC17, SLCO1A2, PKIG, ARG2, RAD51B, AS3MT, OR51F2, HLA-E, PLA2G1B, PRDX1, MMRN1, ZC2HC1B, SCIN, BFSP1, CRYGA, PLK4, MYCT1, OR5K1, CTHRC1,
SPINK5, OR5B12, NELL2, KLRC3, SWT1, SACS, AKR1E2, CFTR, DSTN, ZMYM4, ZNF221, DNAAF4, CCDC200, OOSP4B, LRTM3, TPD52L3, C8A, TRMU, SMR3B, S100Z, RNF220, RFC3, OR51Q1, ATP6V0D2, ZNF821,
SLCO1C1, AP3S2, NPL, CPSF4, RPL14, BRSK1, SELENOP, RTL9, PLPPR2, FERRY3, FGG, NXF3, ANK2, OR2B3, OR6N2, CDH19, CT83, ZFHX4, FANCC, CHCHD2, SCO1, TAAR9, UNCX, OR9I1, LPAR4,
OR2AP1, CLPSL1, MFN1, GNG11, PCGF6, METTL2B, IFNAR1, MAPRE2, NKAPL, APOOL, ZNF124, SAMD9L, FOXC2, GRID2, CDC42EP3, SMU1, GLRB, ERCC1, POLR3F, RPL4, LYG2, ACAD10, WFDC10A, IQCB1, LUZP2,
REPIN1, SPINK14, GUCY2D, DUSP12, CASP1, KRT23, UGT1A3, LYRM7, GPR87, NEBL, MTFP1, TUT7, ETFBKMT, CMKLR2, FTCDNL1, FOXN3, LSM6, DBR1, POLN, APBB2, JAK2, GLRX5, PIH1D2, EFCAB3, ZNF708,
FBXO38, PRSS56, SLC24A4, GEMIN8, OR10G3, ZFP37, RAVER2, PLXNA4, OVCH2, CHD1L, HAUS3, CA1, HSD3B2, PCDHB6, CD40LG, HINT3, RBBP5, MTMR9, SYK, SEMA4B, SEPTIN14, RARS1, WDCP, ITPRID1, CADPS2,
TSPAN13, IFI35, ZNF674, BDNF, WASF2, PRPS1L1, GLIPR1L2, TMEM165, SMPD2, OR4A47, ASXL3, HLA-B, SLC38A9, CHIC1, FANCL, PPIG, BROX, C8B, BMPER, RMDN2, DENND1C, ALMS1, MUC15, CDKN3, XRRA1,
GABRR2, PCMT1, FATE1, EHF, ZNF2, GLYATL3, NANS, GULP1, CLEC7A, PRKG1, PMEPA1, PLGLB2, PPFIBP1, FSTL5, NFAT5, MED23, UQCRH, GABRG2, TTC36, OR10G7, PPP1R12B, IL33, SERPINC1, POLM, POLR1B,
DHRS9, NMUR2, CLCN5, MPG, FAM216B, DDX27, GNAS, GIMD1, TPX2, ICOS, SEC24C, ELK4, COX15, FGFR4, BRINP2, OR13D1, TMEM63B, CYLD, CCZ1B, TBR1, CACNA1D, AMTN, SCARB1, PCDHGB3, TTC39C,
DHDH, OR51A7, IL22RA2, CUTC, ATP11C, LCE1F, ENPP3, TMPRSS11D, MBNL1, MS4A6E, NEO1, TAS2R39, CLTC, LIPK, PCDHA5, PTP4A1, S100G, KRTAP6-2, TMEM178A, HIVEP2, NPIPB6, ZNF705A, OR51M1, MCM3AP, ABCC10,
RBL1, SPCS2, CLDN14, AK5, GPX8, SULT1B1, MIX23, PRXL2A, SGF29, MINDY2, GALNT17, CFAP73, SSU72L5, OR5D3, GOLGA8Q, CASQ1, NAT9, CHMP6, FUT2, GFRAL, GFM2, CDCA7, NSA2, APBB1IP, ITM2B,
ZBTB8A, SAP30BP, TSPAN33, CELA2B, IPO5, SLITRK5, SULT1C3, AGPAT5, OR2AE1, NEUROD6, DHRS2, TCEAL2, ZNF879, CPLX4, ADH6, ERC2, OR5V1, RFTN2, ZNF235, OR5F1, UQCRHL, KCNJ2, CRISP2, MS4A4E, PDE6H,
EDA, RALGPS2, ARID2, ING4, FBXW10, RECQL5, PCDHGC4, PYROXD1, TRIM49C, ZSCAN30, RPS8, SELENOK, H3-3A, GARIN4, SPATA31F1, DORIP1, KRTAP2-3, PTPMT1, MACROD2, SYT1, SKA3, IL26, SERPINB8, ERVV-1, KLHL10,
ALDH1B1, COX7A2L, ROCK2, SMIM18, HSD17B2, SSR3, PAGE2, ARL2BP, HOOK3, PRAMEF12, ZMIZ2, OR10R2, CXCR2, OR9A2, RPGRIP1L, PREX2, SUPT20H, NPAT, PCDHGB5, PCDHGB4, NEK4, KRTAP21-3, HTR2A, TM9SF4, KPNA2,
ZKSCAN1, NOP56, USP30, KIAA0825, ARGFX, PSMA4, TMPRSS15, CHP2, XPR1, MEST, SS18L2, ZNF396, JAM3, GALNT3, NEUROD1, MRGPRX3, ACADM, KRTAP13-4, G6PC2, KRTAP4-9, BSPRY, MPP2, LPGAT1, BMP4, TAS2R16,
TRIM42, TRDN, AOX1, DIMT1, PRODH, ZNF554, NDUFA9, SDCBP, OR2W1, MYOM2, FCRL5, SNX1, SNX7, DLAT, TUBB6, GJA10, NME5, ATG10, FDX1, TMEM244, PRODH2, UGT1A4, ZEB2, AIG1, SEZ6,
OR8A1, SLC26A2, ST13, LY86, IPO11, LRGUK, AKAP3, TAS2R7, ANGPT2, GDA, NT5C3A, DNASE2B, STXBP3, KRTAP23-1, RABEPK, ZNF770, OR6K3, OR6K6, RARS2, TMEM41A, ORC3, POP5, CNGA3, MRPS35, MFSD1,
SERPINA7, SHROOM3, OR2T6, BMP10, UFL1, TRPC7, STATH, BORCS7, CIAO2A, PPP4R3C, CCDC196, TMEM272, CENPVL1, H3C13, ZNF892, LRIF1, MGP, PI3, LRRK2, CAPZA2, P2RY12, HMHB1, OAZ3, SCFD1, BTNL2,
CTNNA3, MANSC1, TFAP2D, SCGB2A2, FER, OR10G9, WNT5B, ABRACL, DNAH11, CLCN3, HYDIN, DPPA4, TRIM43, B3GALT5, FMN2, NNT, ATG12, EPC2, WDTC1, CASP4, KITLG, IMMT, DEFB103B, PIGB, CPED1,
RTCA, PCDHB13, PRRG2, ENY2, MYOT, KRTAP15-1, OR10X1, SF3B5, OR9G9, HOXC12, ARID1B, MACROH2A1, GET1, NUDT4B, ALKAL2, GUCA1ANB-GUCA1A, GSDMB, INSL4, AZIN1, RMND1, PHF3, ZC3HC1, CDY1, SMAD5, CAV1,
UGT3A2, SMNDC1, EXOSC2, CCDC28A, DNAJB6, PRCP, TMEM52B, SRPRB, FGF7, RPL38, ZNF718, TCHHL1, OR2J2, CCDC141, MRPL50, DDX42, ADO, RHOF, CDY2A, ACR, PTPRM, APOBEC1, PLCB1, BPHL, SLC35A3,
PELI2, TMPRSS4, FLAD1, COQ8B, OOSP4A, OR9H1, DCPH1, ITGA1, TRIML2, LEUTX, SFRP4, PELO, MARVELD2, RPL37, DGKH, GRPR, PGBD2, PRL, GPR137B, OR2A42, COQ10B, GZMK, CEP164, LDB2, PHB1,
CHMP7, CCDC175, SERPINB3, SPATA19, NYX, CFAP126, RAB27B, LRAT, AEN, CSDC2, HOXA6, GPR65, PLAC1, INPP1, GLB1L3, ARL9, TAAR6, CHRNA9, CRISPLD1, SSB, DNPEP, CCDC179, LMOD3, PCDHGA4, KCTD20,
AAR2, ZNF621, POU1F1, PRAMEF10, NOX4, STAMBPL1, DYNC2LI1, ABT1, KLRB1, TNXB, CORO7-PAM16, MGME1, SMAD1, PNN, CNPY4, DNAJB13, KRTAP5-10, SEMG1, HVCN1, RPA4, PCDHGB2, DTWD2, PLA2G4A, TMEM150B, ZKSCAN3,
TAF6, OR4D10, OR4D11, ECM2, ANKRD36, ALOX15B, EXOSC3, GLTPD2, CHRM5, AKR1A1, DAZAP2, RCC1, C4BPB, GSTO1, LARP1B, OR5AC2, DNAJB1, ANXA1, LANCL1, OR4M1, HOXD11, AMPD2, CD37, ZNF483, ZNF484,
IDNK, OSBPL10, KRTAP4-8, ZNF160, HACD3, NDUFB5, ANKRD49, SLC10A7, CYP4A22, SPAG1, P4HTM, ADCYAP1, ZC4H2, RAD52, STK31, IFT80, MYO16, RASSF3, SLC43A3, OR51T1, MUC20, NPIPA5, SPDYE11, OR52B4, MROH2B,
KNSTRN, LY6G6F, KRTAP4-11, SLC26A11, FAM221A, ARHGEF10, SEPSECS, UFC1, MRPL54, KRT28, NCF2, OR2B6, SCOC, DIS3L, TSG101, THAP5, PPP1R9A, DEFB103A, TMEM144, PIGL, GMEB2, IFT22, SNX21, PYDC2, LCA5,
VIM, ESM1, PIK3CG, KRTAP22-1, DTX4, DTX2, NUP205, ZFP2, RGS21, PNPLA8, NPIPB7, SLC22A8, HADH, MRPS33, F8, VSIG1, MYL10, COMMD4, SPRR2A, DPP6, TNNC2, CXCL10, PLEKHA2, RIPK4, CRYBG1,
SNU13, CYRIA, REXO5, TCIM, PLAAT1, GARIN1A, IHO1, H2AC7, OR52P1, SPDYE12, NPIPB12, NICOL1, TMT1A, MBD3L2B, SSU72L2, SPMAP1, CT47C1, KRABD5, SRBD1, GSDMC, GCNT3, RAB33B, ZNF304, OR2T35, ZNF410,
TMEM252, KRTAP3-1, IFT43, ANKDD1B, PDHA2, RFPL4B, LSM8, CKMT1A, CKMT1B, RPAIN, GNE, AGAP3, ARL13A, MAPKAPK2, FBXO40, KIAA1210, MRPL19, DDX25, CCL15, OR52K1, TRIM58, SNURF, CPA2, SPO11, KLF5,
NOX5, KIF7, CLRN1, VNN1, KLHL5, GPR15, PLXNC1, SLC14A2, RBMXL3, KRTAP19-5, OLR1, PHC1, IL13RA2, DYTN, GBA3, BOLL, ACLY, TRIM23, DNAJC24, DNAJC21, ARHGEF9, PARL, ADGRF4, GLRX, CYP4Z1,
NCAPG, ANKRD1, ST18, SMG8, SH3YL1, OR14A2, LOXL1, OR10T2, MYRIP, KAT2B, OR4E1, TMEM222, SNAI2, KCNU1, GORASP2, LGALS3, MID1IP1, TTC8, MMP26, LBX1, SEC24A, STX7, PFDN2, OR4C15, INIP,
OR1L1, ATF6, ALDH16A1, OR12D2, GIMAP4, UCN3, CACNA1C, DCDC1, DUSP11, IL5RA, IPCEF1, PCDHB8, NDST4, SLMAP, MAGEA8, ACTG2, MAGEB10, LCE1C, NOTO, MBNL2, FSIP2, P2RY1, NSMCE1, MALSU1, MOSPD3,
OR5H1, RAB43, POMC, PTPRU, IFIT5, ACMSD, DSG1, LRP12, TIPE3, CNOT2, CCDC126, PPM1E, GTF2E1, COX8C, GPSM2, MYC, FRMD4A, TMPRSS2, RGMB, JADE3, OTUD3, TNNC1, YIPF4, RALGAPB, MEAK7,
H2AC25, MINDY4B, SERTM2, NHERF4, ARHGAP11A-SCG5, OR52N5, WDR17, CLEC4A, CHCHD5, STIM1, AARD, WDR3, KRTAP19-3, SLC19A1, ADAMTS19, METTL21C, DCLRE1B, TCAF1, CRLS1, BTK, ENPEP, SEMA6D, PDE6C, BCL2L2-PABPN1, CD2,
PLEKHG7, RPL36A, TMEM179, ZNF445, RANGRF, ACYP1, COMMD5, GCNA, LOC101928965, SLC60A2, UPK1B, OR1S1, TRIML1, IL18RAP, PLAC8L1, GRID2IP, MMAB, SLC38A3, SREK1, OR4D6, HNRNPA3, CHST12, RRM1, ZC3H12D, ITGB5,
SAMD9, PCDHA13, RMDN1, CNGB3, CAPZA1, OR2F1, RPS23, TRIM50, CLEC4G, MTIF2, ADAMDEC1, CNKSR2, RB1, KLHL7, SERPINB11, EFCAB9, SYNM, ZNF3, ALPK3, TFAP2B, FEZF1, MIA3, SPATS2L, ZNF676, ACSM5,
FAM47C, FZD9, LPAR6, PLOD1, ARMCX5, UBB, VCAM1, OR5AK2, APOL6, EIF3CL, GPRC5C, GNB2, KRTAP9-3, GPR171, DCAF15, NLRP5, MAP4K4, EFR3A, CYP4B1, DZIP3, ST8SIA5, NCK2, BRPF3, UGCG, GAP43,
PTCHD4, NRXN1, PLEKHM2, RNF6, MLNR, PKN1, TDRD3, PLSCR4, HAS2, ROBO2, UNC45A, TRIM74, GPR22, MFAP5, C1GALT1C1, ASB12, XCL2, NOL6, DDR1, LARS2, SPICE1, THRAP3, MCM4, SGPP2, LIX1L,
TGIF2LY, PCDHB7, TMTC3, CPNE3, PRMT1, MTDH, RAB9B, RBM11, ZNF18, ZACN, PSMA6, SRR, ZNF99, COL10A1, LRFN3, GAPVD1, TNFSF13B, AXDND1, UGT2A3, UGT2A2, OR51B6, ARHGAP5, PRKCI, SETDB2, CABYR,
SAA4, GPR82, SLC35A1, CLVS1, ATP6V1G2, SPATA21, LYPLAL1, SLC25A4, USP40, LMNTD1, OR9G4, OR2T5, FKBP6, NFIA, MACROH2A2, SMIM40, H2BC5, PLAAT4, TLCD3B, NOPCHAP1, TRMT9B, TAFA4, POU2AF2, PRRT1B, CIMIP4,
PGCKA1, NSRP1, PRKAR2A, PHACTR1, ERGIC2, PDE11A, ABI2, PPFIA4, MOB4, PGR, OSGEPL1, ZYG11B, FSHB, TTC14, SERPINA9, HTN1, KDM4D, ADNP2, PRAMEF14, ARL4A, MT2A, COPS7A, ATP2C1, PLSCR2, LRRC41,
POLDIP3, DUSP21, TIGIT, MRPL44, KPNA7, DEFB116, GPAM, BAG2, FZD6, FGF13, OR56B1, RHAG, PTBP2, PARP15, NOL11, KRTAP9-8, KRTAP9-4, GALNT6, SLC25A27, CCDC82, OR56A5, STK35, UTP6, TSHZ1, QRSL1,
ATOH1, C1D, STX8, CWC15, RTN4IP1, TRAF3IP2, TGFBR2, OR1L6, DTX3L, MATR3, MED7, OR10A6, IQCC, CRISP1, PKD1L3, SLC46A1, USP25, ARHGEF7, GRHL2, GUK1, VPS45, IFIT2, FAM43B, ZIC1, CDK7,
LECT2, GTF2E2, UBTFL1, CFAP52, DYNAP, RNF185, TAF15, CYP39A1, TSPAN1, RAB36, SRPK2, SLC2A5, AKNA, STX11, CNNM1, FKBP7, FAM13B, SELE, SQOR, RFLNB, FYB1, TLCD4, ATP23, PRAMEF13, CFAP299,
IFNAR2-IL10RB, SPICP3, NGLY1, ENOX2, PKHD1L1, IFI44, LHFPL3, SERPINB13, RGSL1, PLRG1, HBE1, TBK1, ANXA3, SLC10A5, HEXIM2, KCNJ5, CPNE6, LTBP4, TNFRSF19, OR51B5, WBP11, ZMYM6, HBG2, H1-7, OR14L1,
CT45A8, FCER1G, ITCH, FAM151A, MCCC1, OR8J2, COX5A, TRMT112, CRCP, TP63, RHBDD2, HLA-DQA2, SIRPD, TAS2R20, OR5W2, RPS21, TRIM59, NREP, CLASRP, CDH15, AKNAD1, TPSB2, OTUB1, POLR3G, HOXD4,
RBCK1, TMEM207, TBC1D19, NAALADL2, LYG1, DDB2, CT55, ERICH5, CNTF, PCTP, ALDH1L1, WDR70, AGO3, PHYHD1, LDLRAD4, KCNJ15, LACTB, OR2H1, GRIK5, ATP6V1C1, TAS2R40, NMRK2, DNAH9, MEIOB, PPP6R3,
TRIM64C, SPINT2, AMPD1, AREG, PRDX5, GRM3, SNRNP70, ALDH8A1, FAM9B, RAD50, MPP7, SUMF2, ASS1, CYP27B1, ATG4D, CFLAR, NT5E, TIMMDC1, KIF24, COPG1, CBY1, PPT2, NAA15, CLCC1, PRKAB2,
FAM3C, NME2, KRCC1, UNC13B, CAPNS1, TMEM248, PCDHB9, LIPH, NIPSNAP3B, ZBTB5, ARID3B, IFNA8, IFT140, HABP2, EIF2AK1, PPP1R15A, ATP13A3, PEX5, PTPRA, PPP1R42, RERG, PPIL2, ZNF575, ZNF578, CENPC,
PPP2R1A, WDPCP, OSCP1, CCDC125, SPDYE17, GKN2, ADPRH, ZNF460, ZNF680, SOAT2, UGT2A1, KGD4, PDCD6IP, OR4A5, SPATA31C1, TUBGCP5, SUDS3, HEXD, CRAMP1, H2AL3, CAVIN4, ZNF723, MEIOC, OTULIN-DT, OR5BS1
